Gene set: LCLC-97TM1
Species: Homo sapiens
Database: Enrichr library DepMap CRISPR GeneDependency CellLines 2023
Set type: genes whose CRISPR knockout reduces the fitness of a cancer cell line
Resource: https://depmap.org/

Genes (497):
WAC, PDZK1IP1, EIF1AY, LCE2C, STN1, NISCH, LEMD2, YPEL4, TRPM4, MED15, ICE2, DROSHA, FBXL6, KRT8, RAC3, RGS13, CIT, ABHD17A, RAD23A, HAP1, NSMCE2, CERS2, NAA35, CYB5R4, MLX,
RASA4, HJV, BGLAP, FARS2, CFAP57, SPECC1L, ARF6, PRKACA, CACNB3, PIGH, ISYNA1, ARHGEF5, BTAF1, TMEM167B, STAMBP, EXOC8, COIL, VOPP1, NPM1, RAB6A, CEP97, UBIAD1, NSMCE1, DRAP1, ATAD2,
EEF1A1, CNOT9, BCL9L, PPP6C, KLF16, RMI2, LCE3A, GSTM3, BOLA3, BRPF1, DBF4B, OR2T2, BRCA2, POGZ, PABIR1, UBE2V1, RGP1, NACA2, ZFP36L2, ARHGAP11A, HTRA2, FAAP20, MANSC1, METTL1, WDR73,
NFKBIE, NUDT17, LENG8, NRDC, YWHAZ, AURKAIP1, RUNX2, LMBR1L, SINHCAF, OR10A4, RCC1L, FERMT3, MANBAL, WASF2, OR8A1, GDF1, NAPRT, TRMT6, DNAJA1, NDUFAF7, DPH2, ZNF687, WFDC9, NSMCE4A, SCYL1,
BARHL2, VPS4A, TMEM61, MRPL50, AQP7, H3C1, SLC19A3, HAPSTR1, HARS2, CKS2, CBFB, UBE2A, MRPS25, STAT3, GET1, EGLN1, ATP23, HIGD2A, ZFP36L1, TMEM230, POLR1G, DPPA5, TIPARP, SMYD5, TUBD1,
KIF22, MRPS31, GGNBP2, ATP5MGL, FCGR1A, UFM1, TUBB4B, SLC35D2, RNASEH2A, KCTD10, ELOA, TXNDC17, SLC7A1, GOLGA6B, KRTAP5-1, MBTD1, MSL1, CCNC, SSBP3, ACSL3, DESI1, PPL, MBNL1, TJP3, RPL15,
ZNHIT1, MRPL16, RBSN, TIPRL, HNRNPUL2, H2AC21, SCNM1, KDM8, IGF1R, CHCHD3, SUGP2, RPL6, DHX29, ZNF622, ATP5PF, VPS36, MEX3A, CLDN6, CDK8, CHMP1A, KRTAP17-1, P3H1, PIK3R4, RPL35A, SLC3A2,
GMNN, ANKRD52, SPAG4, ZNF638, SHE, MUS81, EFR3A, WDR48, FOXO3, TENT4B, KNTC1, UBE2J2, TIGD3, EAF1, NDUFB1, KLHL11, MAST2, BMF, RWDD4, SUMO2, LLPH, CCDC12, MRPS18B, KRTAP4-9, UBE2H,
HCFC1R1, UBR5, URGCP, HOXA9, DUXA, TRIM46, CEP152, NFE2L3, SLC25A41, CELF5, METTL2B, MCCD1, PTTG1, PPIH, LARP6, HAPLN2, KCNK4, PSMF1, ZNF593, KRAS, RUSC1, CASKIN1, KEAP1, SMIM3, NIPBL,
CCDC28A, PKN2, MIX23, SUCLA2, CROCC, NUDT16L1, UBE2F, KIFBP, MBTPS2, BLTP2, TEFM, BRK1, AK1, BARD1, KRTAP21-1, WDR76, STAT5A, SMG1, MT2A, GLIPR1L1, DIPK1A, MRPS15, DDN, STXBP3, TCERG1,
BNIP3, POLG, CYP27B1, UBE2S, SPRR1B, UQCR11, CITED4, TBX2, RELA, GCSH, HSBP1, KAT6A, RPL36A, OXSM, RBM10, PEX1, IDH3A, HNRNPA0, ANP32E, OR6C6, EFCAB3, USE1, PDS5A, ASCC3, EXOC7,
HNRNPA1L2, COPS9, MED19, MPRIP, VMA21, RRAGA, DLX3, ZDHHC8, PRRC2A, NAA38, CCDC38, NR2C2AP, RRN3, RAB11A, TWF1, NPB, STX4, MARCHF9, ASPM, NASP, UBA5, THOC6, ENDOG, UGGT2, ZFP69,
PRKRIP1, TNPO1, RPL23A, H1-2, MED25, P4HB, GON4L, CUL2, MRPL54, JMJD6, SRSF9, METTL15, RBM27, MRPL19, RAB7A, ST3GAL1, TLCD1, PLEC, LENG1, DDX19A, SLC25A24, CIMIP2A, SLC27A3, NAGLU, NME2,
TMED5, TRIM61, DNAJC13, USP15, NDUFB6, MED23, VTI1B, SMARCA4, ZC3H13, DAXX, ADAT3, TM2D1, ZBED11, MAP3K11, COCH, CCDC22, BRD1, TADA2A, SMIM7, PPP4R3A, CENPP, BCL6, SCG5, RPL13A, UBE2Z,
RSRC2, CFAP418, LAMTOR4, PRUNE1, STAG1, CNIH2, PTP4A2, CAD, CCDC62, EEF1AKMT3, CARM1, BIRC6, RSAD1, PDCD6IP, ITM2B, SREBF1, CASC3, RNASEK, SERPIND1, UMPS, CCDC137, EHBP1L1, OR4N5, REM1, CAND1,
LCE1F, WWTR1, STAC3, NFATC2IP, SLC39A10, COASY, WASHC3, CACYBP, FOSL1, KIF14, C9orf78, SETDB1, LRRC71, PHF12, TACC3, EZH1, COMMD8, KIAA1143, WDR44, PCM1, RHPN1, MUC20, IL6ST, TEN1, TSEN34,
GOT2, GPATCH1, FAM229A, RPL7L1, GLMN, RHOF, ACOT12, PEX6, TEX14, RPSA, FIGNL1, BRCA1, MIOS, SLC25A42, KRTAP10-9, HSF1, KDM5C, RAB10, PDCD5, HSD17B10, CCDC25, WDR36, RPS10, UQCRQ, POLG2,
RABIF, RANBP1, WDR70, MED24, DRG1, FRAT2, OR2A14, TRIM65, POT1, OR4K1, RBBP7, MRPL58, RNASEH2C, VPS54, MRPS7, LAGE3, AARSD1, HSPA13, DNLZ, GRAP, MEMO1, C1orf56, NUP35, JUNB, CFAP97D1,
NXT1, DNAJB6, HOXC5, HEATR6, SNRPD3, FAF2, CTRB2, CDC42SE1, MACROH2A1, RPS2, C17orf58, RPRD2, TFAP4, ZC3H3, LTAP1, UAP1, USP30, PNKP, C8orf33, TUBE1, KRTAP4-3, HRAS, ZBTB12, CNOT7, RPL21,
CC2D1B, HNRNPH3, SYT11, ARMC6, MRE11, EFNA3, TAF6L, SERINC4, ZRANB2, NDUFA13, DDA1, INTS4, H2AC8, ASH1L, XRCC1, BOLA1, FAM162A, ZMYM2, TIGD1, MEAF6, FAM171B, TSLIG3B
